Transcription factor: ONECUT3 (one cut homeobox 3)
Species: Homo sapiens
Database: ChEA3 tissue library, lymphatic
Content: genes co-expressed with the factor in samples of this tissue

Co-expressed genes (300):
DNAAF1, ITPKA, KCNJ16, POU5F1, ARL14, RP11-290P14.2, RP11-704M14.2, TCN1, CLDN9, CYP2AB1P, MTND4P20, MAFK, AC112229.1, ANKRD53, DRC8, SLC6A3, SLC26A9, SOX21, DIP2C-AS1, AKR7L, IGFALS, CFAP144P1, CDH17, WFIKKN1, SPIRE2,
CATSPERB, CYP2C9, NAT2, MYRF, INSL4, UGT1A10, EME2, ANO8, HHATL, VSIG1, RASD1, FST, FOXQ1, MUC5AC, TFF1, EPS8L3, ACTMAP, HSF4, CTD-2108O9.4, NPY6RP, GARIN1A, GRB14, CYP2C8, INHA, IRX3,
CREB3L1, FBXL21P, GHRHR, TMEM184A, UCN, S100P, ZC3H12A, SLC25A18, RP11-1223D19.6, OPN3, FTH1P19, ANKS3, NOXA1, CALML6, KNDC1, LRRC26, TM4SF4, RP11-5A19.5, AKR7A3, BDKRB1, CA9, ANKRD24, NPIPA7, SLC12A7, CAPN14,
PDGFA, GNPTG, FCHO1, RAB40C, RP11-400G3.5, HSD17B3, HSD17B2, GTPBP3, PKD1L2, ERLN, NKX2-8, CA5A, TRPV1, PRSS50, CCDC57, NME7, FAM229A, ENOSF1, AC007881.4, PAM16, KYAT1, SNORC, DPM3, AC013268.3, RP11-456N14.6,
PLA2G4E, CEACAM19, TBC1D3K, PIERCE1, SLC7A2, GPT2, MOCOS, IDUA, ERFE, AC018641.7, RP11-70K10.2, NOL3, GRAMD4, ARSL, CDA, DHX34, CTD-3030D20.1, MUC5B, CTC-575D19.1, MATN4, QTRT1, PRR22, MZF1, KRTCAP2, RPS6KL1,
SLC17A9, HSD11B1L, FOXJ1, ATP5F1D, TNS4, OAT, RP11-278L15.6, CRYBB2, ANKRD13C-DT, RP11-375N15.1, PRLH, PIGQ, HSBP1L1, CYP3A5, DECR2, ADSS1, SOHLH2, CCNO, NPAS2, SDCBP2, SPOUT1, PCSK4, VPS9D1, PAK3, APC2,
ELFN1, YJU2B, CFAP221, RP4-597N16.1, RP11-758I14.3, MICALL2, TENT4A, SCX, MTND3P9, TSNAXIP1, GARIN1B, AFMID, KYNU, AC145212.1, NRBP2, CRCP, ZDHHC11, LPIN3, AOC2, NAGPA, F10, TNFRSF12A, KRT7, UNC5D, HAGHL,
RP11-644F5.10, AC018638.1, LOC102724560, COX5BP2, TACC2, FBXL8, ASPHD1, METTL26, SMUG1P1, MTND4P19, DACT2, PILRB, RP13-347D8.1, UBALD1, MT1P1, FAM90A25P, VXN, KCNG2, CACNA1H, FASN, MOGAT1, RP13-644M16.3, ACSS3, CYBA, TMEM208,
ZNF69, PSENEN, MCRIP2, TJP3, RP3-431P23.2, DRC4, KIFC3, BORCS8, MT1X, SHC2, AC145212.2, METTL22, RP5-966M1.6, MRPS21, TRAF2, FAM9B, SERHL2, DHRS1, MATCAP1, BTBD16, ATP1B1, RP11-1223D19.5, NPRL3, NME4, HHIPL2,
GLI4, ANTKMT, MTG1, TMEM220, MTCO3P5, GCKR, CIAO3, LAD1, CEBPB, PAEP, MUC13, C10orf90, PSMG4, PLEKHH1, CAPN15, C2CD3, AASS, RP1-196A12.1, GTF2IRD1, NDUFA7, WDR90, GCH1, TPSG1, CDK10, TIGD7,
RNF151, CAPS, FABP6, IAPP, RP11-809N15.3, TAAR3P, SMIM31, SHFL, EGFL8, MROH6, ANKRD22, NEIL1, HPN, HYPK, RP11-468E2.2, UQCRHL, AC016712.1, NIT1, ZNF703, GUCA2B, DDA1, MRPL55, CFAP97D1, PNKP, C18orf32,
RPS2P45, MTMR9LP, CIBAR1P2, DCST2, GS1-21A4.2, TERB1, CFAP107, ANKK1, TRAPPC5, FAM221A, DEFB1, NAGS, LRP5L, UGT1A8, PLA2G2C, NPAP1P3, CRACR2B, CEMP1, CHST8, RP11-350E12.5, BCAN, PTCD1, RP11-618I10.3, MRPS17P1, BICRA
